Transcription factor: DMRTA2 (DMRT like family A2)
Species: Homo sapiens
Database: ChEA3, Enrichr query co-occurrence library
Content: the 300 genes that most often appear with the factor in gene lists submitted for enrichment analysis

Co-occurring genes (296):
PAX6 LHX2 OTX1 PITX2 NR2E1 POU4F1 ZIC1 POU3F3 SOX2 FOXA1 FOXG1 EN1 PCDH8 SHOX2 NR4A2 EOMES EMX2 INSM1 CACNA1A NR2F2 TINAGL1 TBX15 ZIC2 ONECUT2 SOX11
DLX2 SOX21 MSX1 NRN1 DLX1 SOX9 FOS PAX7 OSER1 AURKB MEIS1 EBF3 LHX9 TFAP2C LPAR1 LHX8 SP8 FOXD1 BARHL2 LHX1 FOXC1 CBLN1 BHLHE22 TWIST1 ID4
NEUROG2 EN2 IRX3 CHD6 FEZF2 TFAP2A BARX1 MEIS2 NR2F1 LMX1A PRDM16 SLC6A2 OTX2 FZD9 SALL1 LHFPL3 SFRP1 MAFB DMRT3 HHAT GBX2 PAX9 MECOM NFIA LOXL2
GATA3 MRTFA FOXA2 ELAVL2 POU3F2 CELSR1 HEY1 POU3F1 PXDN RBFOX1 KIF26B SLIT2 CYP26B1 WNT7B SATB2 TBR1 ISL1 LMX1B NEUROD1 SIX1 CELF4 COL2A1 SOX17 JUN FOXQ1
SALL3 FOXC2 PLPPR3 ZIC5 BDNF CAMK2N1 NCOA3 SOX6 LRIG1 GATA4 VSIG2 IGFBP3 EGR1 PROX1 SIX3 VAX1 SOX1 SHISA2 MSX2 DLK1 IRX1 LHX5 ATF3 DLX5 IRX5
PRRX1 WT1 BMP7 BHLHE40 TBX1 ESRRG TBX2 FOXD3 EMX1 IGFBP2 SFRP2 BCL11A OLIG2 GFI1 LHX6 KLF4 ANK1 DLEC1 BCL11B NPTX1 NTRK2 PAX3 LEF1 NFIB DLX6
HOXD11 EFNA5 PLXNA2 EGR2 LGALSL CYP26A1 ALX4 CASZ1 GATA2 PCDH17 SIM2 SIX2 TLX3 NOG IRX4 EBF2 NPTX2 ZFHX3 NR5A2 PITX1 CXCR4 HOOK1 AJAP1 TENM4 ZFHX4
CADPS2 RUNX1T1 BARHL1 UBA2 FEZF1 CRABP1 RFX4 RGMA ZIC4 GATA6 PAX2 CADM1 IRX2 CDH4 GAD2 RPRM HOXD10 UNCX ONECUT1 NEFM GAD1 MLF2 POU4F2 EGR3 FOXB1
CYP1B1 INHBB CCND2 LGALS12 ASCL1 FBN2 TBX18 EBF1 CRMP1 GATD3 MN1 IGF2 DUSP4 NMNAT2 FGFR3 PDGFRA VGF GDF15 PRDM13 GSC HLX GREM1 GRIK3 LMO1 BMP2
FOXD2 NTN1 IGFBP5 ELAVL4 OTP ADRA2A KCNK2 HIC1 DMRT2 PRDM8 NXPH1 PTP4A3 NRARP DPP6 FADS1 FST OSR2 TGFB2 LAMC2 COL11A1 ID3 TBX3 HOOK2 GAP43 NR5A1
FOXF2 CCN1 HES5 FOXP2 WNT7A EFNB2 GLI2 IGSF21 HMX1 EPHB1 TBX4 GDNF TFAP2B NPPC NHLH2 ISL2 DACH1 LRP2 EYA2 PCDH7 FOXF1 SP5 GSX1 UNC5A WNT5A
PDPN PCDHA@ DHRS3 FZD10 FZD2 RUNX1 SOX4 NRG1 HMGA2 DLX3 GLI3 FGFR1 LRATD1 RORA EPAS1 PTPRU ACTA1 BMP4 FAT4 S1PR1 ABTB3
